ectopic anus
Homo sapiens, Harmonizome dataset HPO Gene-Disease Associations

Abnormal displacement or malposition of the anus. (Human Phenotype Ontology, HP_0004397)

Link: http://compbio.charite.de/hpoweb/showterm?id=HP:0004397
Set type: phenotype
Association: gene-phenotype associations by mapping disease genes to disease phenotypes
Measurement: association by data aggregation

Genes (31):
- CCDC22 (CCC complex scaffolding subunit CCDC22)
- DCHS1 (dachsous cadherin-related 1)
- DYNC2H1 (dynein cytoplasmic 2 heavy chain 1)
- DYNC2I1 (dynein 2 intermediate chain 1)
- DYNC2I2 (dynein 2 intermediate chain 2)
- FGFR2 (fibroblast growth factor receptor 2)
- FGFR3 (fibroblast growth factor receptor 3)
- FRAS1 (Fraser extracellular matrix complex subunit 1)
- FREM1 (FRAS1 related extracellular matrix 1)
- FREM2 (FRAS1 related extracellular matrix 2)
- GDF3 (growth differentiation factor 3)
- GDF6 (growth differentiation factor 6)
- GRIP1 (glutamate receptor interacting protein 1)
- HCCS (holocytochrome c synthase)
- IFT80 (intraflagellar transport 80)
- MED12 (mediator complex subunit 12)
- MEOX1 (mesenchyme homeobox 1)
- MKKS (MKKS centrosomal shuttling protein)
- PIGV (phosphatidylinositol glycan anchor biosynthesis class V)
- PORCN (porcupine O-acyltransferase)
- PTDSS1 (phosphatidylserine synthase 1)
- RECQL4 (RecQ like helicase 4)
- RFX6 (regulatory factor X6)
- ROR2 (ROR family WNT receptor 2)
- SALL1 (spalt like transcription factor 1)
- TBX3 (T-box transcription factor 3)
- UBR1 (ubiquitin protein ligase E3 component n-recognin 1)
- VANGL1 (VANGL planar cell polarity protein 1)
- WASHC5 (WASH complex subunit 5)
- WDR35 (WD repeat domain 35)
- WNT5A (Wnt family member 5A)
